Organism: Xenopus laevis
Source: Alliance of Genome Resources disease annotations
Evidence codes: IEA electronic annotation

Associated genes (81):
- a2m.S (alpha-2-macroglobulin S homeolog): marker via orthology, IEA based on A2M (Hsa)
- ace.L (angiotensin I converting enzyme L homeolog): implicated via orthology, IEA based on ACE (Hsa)
- agxt2.L (alanine--glyoxylate aminotransferase 2 L homeolog): implicated via orthology, IEA based on AGXT2 (Hsa)
- agxt2.S (alanine--glyoxylate aminotransferase 2 S homeolog): implicated via orthology, IEA based on AGXT2 (Hsa)
- alox5ap.L (arachidonate 5-lipoxygenase activating protein L homeolog): implicated via orthology, IEA based on ALOX5AP (Hsa)
- alox5ap.S (arachidonate 5-lipoxygenase activating protein S homeolog): implicated via orthology, IEA based on ALOX5AP (Hsa)
- apoa5.L (apolipoprotein A5 L homeolog): implicated via orthology, IEA based on APOA5 (Hsa)
- apoa5.S (apolipoprotein A5 S homeolog): implicated via orthology, IEA based on APOA5 (Hsa)
- apob.L (apolipoprotein B L homeolog): marker via orthology, IEA based on APOB (Hsa)
- apob.S (apolipoprotein B S homeolog): marker via orthology, IEA based on APOB (Hsa)
- apoe.L (apolipoprotein E L homeolog): implicated via orthology, IEA based on APOE (Hsa)
- apoe.S (apolipoprotein E S homeolog): implicated via orthology, IEA based on APOE (Hsa)
- app.L (amyloid beta precursor protein L homeolog): marker via orthology, IEA based on APP (Hsa)
- app.S (amyloid beta precursor protein S homeolog): marker via orthology, IEA based on APP (Hsa)
- bhmt.L (betaine--homocysteine S-methyltransferase L homeolog): implicated via orthology, IEA based on BHMT (Hsa)
- brinp3.L (bone morphogenetic protein/retinoic acid inducible neural-specific 3 L homeolog): marker via orthology, IEA based on BRINP3 (Hsa)
- brinp3.S (bone morphogenetic protein/retinoic acid inducible neural-specific 3 S homeolog): marker via orthology, IEA based on BRINP3 (Hsa)
- cbs.L (cystathionine-beta-synthase L homeolog): implicated via orthology, IEA based on CBS (Hsa)
- cbs.S (cystathionine-beta-synthase S homeolog): implicated via orthology, IEA based on CBS (Hsa)
- f2.L (coagulation factor II, thrombin L homeolog): implicated via orthology, IEA based on F2 (Hsa)
- f2.S (coagulation factor II, thrombin S homeolog): implicated via orthology, IEA based on F2 (Hsa)
- f5.L (coagulation factor V (proaccelerin, labile factor) L homeolog): implicated via orthology, IEA based on F5 (Hsa)
- f7.S (coagulation factor 7 (serum prothrombin conversion accelerator) S homeolog): implicated via orthology, IEA based on F7 (Hsa)
- folh1.L (folate hydrolase (prostate-specific membrane antigen) 1 L homeolog): implicated via orthology, IEA based on FOLH1 (Hsa)
- gch1.L (GTP cyclohydrolase 1 L homeolog): implicated via orthology, IEA based on GCH1 (Hsa)
- gch1.S (GTP cyclohydrolase 1 S homeolog): implicated via orthology, IEA based on GCH1 (Hsa)
- gpx3.L (glutathione peroxidase 3 L homeolog): implicated via orthology, IEA based on GPX3 (Hsa)
- gpx3.S (glutathione peroxidase 3 S homeolog): implicated via orthology, IEA based on GPX3 (Hsa)
- grin1.L (glutamate ionotropic receptor NMDA type subunit 1 L homeolog): implicated via orthology, IEA based on GRIN1 (Hsa)
- grin1.S (glutamate ionotropic receptor NMDA type subunit 1 S homeolog): implicated via orthology, IEA based on GRIN1 (Hsa)
- gsn.L (gelsolin L homeolog): marker via orthology, IEA based on GSN (Hsa)
- gsn.S (gelsolin S homeolog): marker via orthology, IEA based on GSN (Hsa)
- hif1a.L (hypoxia inducible factor 1 subunit alpha L homeolog): marker via orthology, IEA based on HIF1A (Hsa)
- hif1a.S (hypoxia inducible factor 1 subunit alpha S homeolog): marker via orthology, IEA based on HIF1A (Hsa)
- hmgb1.L (high mobility group box 1 L homeolog): marker via orthology, IEA based on HMGB1 (Hsa)
- hmgb1.S (high mobility group box 1 S homeolog): marker via orthology, IEA based on HMGB1 (Hsa)
- hnf1a.L (HNF1 homeobox A L homeolog): implicated via orthology, IEA based on HNF1A (Hsa)
- hnf1a.S (HNF1 homeobox A S homeolog): implicated via orthology, IEA based on HNF1A (Hsa)
- itga9.L (integrin subunit alpha 9 L homeolog): implicated via orthology, IEA based on ITGA9 (Hsa)
- kalrn.L (kalirin RhoGEF kinase L homeolog): implicated via orthology, IEA based on KALRN (Hsa)
- kalrn.S (kalirin RhoGEF kinase S homeolog): implicated via orthology, IEA based on KALRN (Hsa)
- kcnn4.L (potassium channel, calcium activated intermediate/small conductance subfamily N alpha, member 4 L homeolog): implicated via orthology, IEA based on KCNN4 (Hsa)
- kcnn4.S (potassium channel, calcium activated intermediate/small conductance subfamily N alpha, member 4 S homeolog): implicated via orthology, IEA based on KCNN4 (Hsa)
- lipg.L (lipase, endothelial L homeolog): implicated via orthology, IEA based on LIPG (Hsa)
- lipg.S (lipase, endothelial S homeolog): implicated via orthology, IEA based on LIPG (Hsa)
- lta.L (lymphotoxin alpha L homeolog): implicated via orthology, IEA based on LTA (Hsa)
- lta.S (lymphotoxin alpha S homeolog): implicated via orthology, IEA based on LTA (Hsa)
- ltc4s.2.L (leukotriene C4 synthase, gene 2 L homeolog): implicated via orthology, IEA based on LTC4S (Hsa)
- mhc1-uaa.L (major histocompatibility complex, class I, UA alpha chain L homeolog): implicated via orthology, IEA based on HLA-A (Hsa)
- mthfr.L (methylenetetrahydrofolate reductase (NAD(P)H) L homeolog): implicated via orthology, IEA based on MTHFR (Hsa)
- mthfr.S (methylenetetrahydrofolate reductase (NAD(P)H) S homeolog): implicated via orthology, IEA based on MTHFR (Hsa)
- mtr.L (5-methyltetrahydrofolate-homocysteine methyltransferase L homeolog): implicated via orthology, IEA based on MTR (Hsa)
- myrf.L (myelin regulatory factor L homeolog): implicated via orthology, IEA based on MYRF (Hsa)
- myrf.S (myelin regulatory factor S homeolog): implicated via orthology, IEA based on MYRF (Hsa)
- ntrk2.L (neurotrophic receptor tyrosine kinase 2 L homeolog): implicated via orthology, IEA based on NTRK2 (Hsa)
- ntrk2.S (neurotrophic receptor tyrosine kinase 2 S homeolog): implicated via orthology, IEA based on NTRK2 (Hsa)
- park7.L (parkinson protein 7 L homeolog): implicated via orthology, IEA based on PARK7 (Hsa)
- park7.S (parkinson protein 7 S homeolog): implicated via orthology, IEA based on PARK7 (Hsa)
- pdx1.L (pancreatic and duodenal homeobox 1 L homeolog): implicated via orthology, IEA based on PDX1 (Hsa)
- pdx1.S (pancreatic and duodenal homeobox 1 S homeolog): implicated via orthology, IEA based on PDX1 (Hsa)
- phactr1.L (phosphatase and actin regulator 1 L homeolog): implicated via orthology, IEA based on PHACTR1 (Hsa)
- phactr1.S (phosphatase and actin regulator 1 S homeolog): implicated via orthology, IEA based on PHACTR1 (Hsa)
- pla2g7.L (phospholipase A2 group VII L homeolog): marker via orthology, IEA based on PLA2G7 (Hsa)
- pon2.L (paraoxonase 2 L homeolog): implicated via orthology, IEA based on PON2 (Hsa)
- pon2.S (paraoxonase 2 S homeolog): implicated via orthology, IEA based on PON2 (Hsa)
- pros1.L (protein S L homeolog): implicated via orthology, IEA based on PROS1 (Hsa)
- pros1.S (protein S S homeolog): implicated via orthology, IEA based on PROS1 (Hsa)
- ptgis.L (prostaglandin I2 (prostacyclin) synthase L homeolog): implicated via orthology, IEA based on PTGIS (Hsa)
- rbp4.L (retinol binding protein 4 L homeolog): marker via orthology, IEA based on RBP4 (Hsa)
- rbp4.S (retinol binding protein 4 S homeolog): marker via orthology, IEA based on RBP4 (Hsa)
- sos1.L (SOS Ras/Rac guanine nucleotide exchange factor 1 L homeolog): marker via orthology, IEA based on SOS1 (Hsa)
- sos1.S (SOS Ras/Rac guanine nucleotide exchange factor 1 S homeolog): marker via orthology, IEA based on SOS1 (Hsa)
- tbxas1.L (thromboxane A synthase 1 L homeolog): implicated via orthology, IEA based on TBXAS1 (Hsa)
- tbxas1.S (thromboxane A synthase 1 S homeolog): implicated via orthology, IEA based on TBXAS1 (Hsa)
- tnf.L (tumor necrosis factor L homeolog): implicated via orthology, IEA based on TNF (Hsa)
- tnf.S (tumor necrosis factor S homeolog): implicated via orthology, IEA based on TNF (Hsa)
- tnfrsf11b.L (tumor necrosis factor receptor superfamily member 11b L homeolog): marker via orthology, IEA based on TNFRSF11B (Hsa)
- tnfrsf11b.S (tumor necrosis factor receptor superfamily member 11b S homeolog): marker via orthology, IEA based on TNFRSF11B (Hsa)
- tomm40.L (translocase of outer mitochondrial membrane 40 homolog L homeolog): implicated via orthology, IEA based on TOMM40 (Hsa)
- tomm40.S (translocase of outer mitochondrial membrane 40 homolog S homeolog): implicated via orthology, IEA based on TOMM40 (Hsa)
- tyms.L (thymidylate synthetase L homeolog): implicated via orthology, IEA based on TYMS (Hsa)

Further genes annotated to more specific terms (27):
- alb.L (albumin L homeolog)
- alb.S (albumin S homeolog)
- crp.2.L (C-reactive protein, pentraxin-related, gene 2 L homeolog)
- crp.2.S (C-reactive protein, pentraxin-related, gene 2 S homeolog)
- crp.4.L (C-reactive protein, pentraxin-related, gene 4 L homeolog)
- crp.L (C-reactive protein, pentraxin-related L homeolog)
- csf3.L (colony stimulating factor 3 L homeolog)
- csf3.S (colony stimulating factor 3 S homeolog)
- cxcl10.L (C-X-C motif chemokine ligand 10 L homeolog)
- cxcl10.S (C-X-C motif chemokine ligand 10 S homeolog)
- epo.L (erythropoietin L homeolog)
- epo.S (erythropoietin S homeolog)
- f12.L (coagulation factor 12 (Hageman factor) L homeolog)
- hmox1.L (heme oxygenase 1 L homeolog)
- hmox1.S (heme oxygenase 1 S homeolog)
- htra1.L (htra serine peptidase 1 L homeolog)
- htra1.S (htra serine peptidase 1 S homeolog)
- ncam1.L (neural cell adhesion molecule 1 L homeolog)
- ncam1.S (neural cell adhesion molecule 1 S homeolog)
- notch3.L (notch 3 L homeolog)
- notch3.S (notch 3 S homeolog)
- prkcg.L (protein kinase C gamma L homeolog)
- prkcg.S (protein kinase C gamma S homeolog)
- shh.L (sonic hedgehog L homeolog)
- shh.S (sonic hedgehog S homeolog)
- slc12a2.L (solute carrier family 12 member 2 L homeolog)
- slc12a2.S (solute carrier family 12 member 2 S homeolog)

Disease: cerebral infarction
A cerebrovascular disease that is characterized by an area of necrotic tissue in the brain resulting from a blockage or narrowing in the arteries supplying blood and oxygen to the brain.
Identifier: DOID:3526
Synonyms: AIS; anterior choroidal artery infarction; arterial ischemic stroke; Cerebral infarct; cerebral infarctions; cerebral ischemic stroke
Parent terms: is a brain infarction
Child terms with annotated genes: autosomal recessive cerebral arteriopathy with subcortical infarcts and leukoencephalopathy 1 (2); autosomal recessive cerebral arteriopathy with subcortical infarcts and leukoencephalopathy 2 (2); middle cerebral artery infarction (25)
